Organism: Homo sapiens
Source: GTRD 20.06 (part 7 of 7)
Method: at least one ChIP-seq meta-cluster of the factor in the promoter, -1000 to +100 bp from the transcription start site

Bound genes, continued:
KLHL36, ZCCHC2, ENSG00000267188, PTGR3, NRXN3, HNF4G, ZNF721, TTLL9, LARP1, NPY1R, CHFR, HES5, PIK3CA-DT, DCTN3, PIGW, NR2F1, ENSG00000261242, KDM6B, TRIB2, ADGRL1, YWHAQ, TCEA2, RB1, ENSG00000234261, ENSG00000273046,
MUC12, NALF2, ZNF77, LRIF1, HEY2, AC007663.3, SIGLEC17P, DPEP1, TRIM28, HES1, SWI5, APEH, TOMM70, ENSG00000276089, TANK, AL355483.1, GRHPR, RFX1, AC008875.1, SELENOS, TAF1A, SLC5A11, ENSG00000249307, ENSG00000258384, ANKRD27,
G3BP1, ENSG00000261485, ZNF90, ZNF335, RBM7, JMJD7, HAUS7, FAAP100, POLR2E, TMED7, TDRD9, ENSG00000249240, ZNF286B, EPHA4, SNX30, OGDH, ENSG00000224418, CEP85, BLCAP, AC010422.4, SACK1D, NCR3, OR7E116P, UTP14A, SRP72P1,
DTWD2, KIRREL1, ENSG00000267173, AC133550.3, TTC14-DT, TTYH2, RND3, VTRNA1-1, ENSG00000245552, ZNF862, TPH2, AC095057.2, PER3, EPIC1, RPS17, DDX50, LINC01315, ERGIC1, RNF103-CHMP3, ACY1, C1orf198, ENSG00000237517, CCDC93, ENSG00000214559, ENSG00000179342,
AC093752.2, CLCF1, GPR137C, LINC02377, ATP5MC1, LMAN1L, ZNF227, PRDM1, SENP6, TOMM20L, GLMP, MIR3613, ENSG00000213612, ENSG00000223635, SON, PIPOX, SLMAP, RBBP5, ENSG00000230658, ENSG00000283528, HPS1, SNX15, VHLL, CSTF2T, MKLN1,
AIF1, SYNCRIPP1, PPP2R3B, RIPK4, C6orf47, COL1A1, AC005856.1, ENSG00000261702, INO80E, LOC102724929, MRPL41, AL034374.1, POGLUT2, BBS9, EZR, ENSG00000261151, AC124067.1, FAM27B, MAPK1IP1L, CCNG1, SRL, ZDHHC15, ZNF662, NOL3, CLUH,
ENSG00000258290, BTNL9, LIMD2, AC004494.1, PDP2, AL596094.1, INTU, SNRPD2, NAA38, SH3BGR, LACTB, HSD17B8, ENSG00000272525, ENSG00000224311, GOT1-DT, MIR4281, TRPM6, ARPP19, CYB5D2, ENSG00000278041, COA6, ZFP2, AL357078.1, PDGFRB, SDR42E1,
ENY2, CHRNA5, UNKL, L2HGDH, SYAP1, IRS2, IGLV4-60, CD9, HJURP, GNMT, CCDC142, CLN8, RPL28, FOXP4-AS1, AP002433.1, SHROOM3, FAM27C, KLF14, ZNF793, ZNF266, DYNC2LI1, MSI1, TMCC2, RBBP9, CCDC38,
CXorf38, GRTP1, GUSBP1, HDAC8, AL138966.2, MFSD2B, CCND3, UBE2Q2P1, ERH, AP001363.2, HMGN2, FXYD2, TRIB3, DNAJC17, KREMEN2, MIR4519, TTC21B, LNCATV, MISFA, KDSR, ERVMER34-1, EEF1B2P2, PDZRN3, RNASE1, COMMD6,
MATN3, BOD1, NANP, PSMB10, ZNF709, MIR924HG, EIF2B1, HCFC1R1, TOR4A, SKAP2, DENND5B-AS1, UQCRC1, COMMD4, STPG2, SIVA1, PORCN-DT, GPD2, TMPOP2, ENSG00000246877, RNU1-108P, GNB5, ZDHHC19, STOX1, NOMO2, LENG9,
UBLCP1, KRCC1, SYCE1, YBX2, TRAF5, CBR3-AS1, ENSG00000279369, EPS8L3, ENSG00000197912, TMEM120B, FHOD1, MAPKAPK5, ENSG00000271380, LOXL4, RNF216, MAP4K1, RAB4A-AS1, FMC1, H1-3, STX7, MSL1, UVSSA, CSDE1, BCL6, ZNF563,
ENSG00000215006, MINCR, AC018761.3, ENSG00000276958, ERN2, LOC105370921, TSPYL2, BET1L, SPRYD7, MINK1, NPTXR, SSB, ENOSF1, RNU6-910P, ENSG00000137843, THBS3-AS1, IL17RE, AC104187.1, RPL7L1, ENSG00000260735, RNU6-1175P, CRISPLD2, TLN1, SDF2L1, DLL3,
KIF13B, EMP2, DGAT2-DT, CYB5B, ERICH5, UCHL5, WHAMM, STXBP5L, H2AC21, FAM187A, SAMHD1, ADPRM, ENSG00000236677, MOCOS, FRS2, RASSF7, LOC730668, AL121672.3, BCL9L, POC1A, CNOT12, LOC105376892, ZNF627, VMA12, RSRC1,
TAPBPL, MXI1, C2orf78, APOL4, NPR1, PRSS23, PLOD2, WARS1, RHBDD2, ENSG00000226355, RAB32, PCBP2, MPV17L, MRPL37, GET1, MYO1C, CATIP-AS1, THADA, DHPS, ZFAND4, ZNF295-AS1, AP3M2, PRRT3-AS1, AC004803.1, SLC25A17,
SRSF4, GOLGA5, NEPRO-AS1, ENSG00000226944, SAAL1, RWDD3, EMP1, CREG1, MIR3147, NPHP3-ACAD11, ENSG00000272994, KLHL2, FBXW7, RHOU, MTBP, SLC4A2, ACYP2, AC084809.1, CFD, PAK4, FBXO31, NOC2LP1, LINC00173, TLE3, AC002310.4,
DHFR2, SRP14, GCC2-AS1, DNASE1L2, SOX9-AS1, ENSG00000272663, ENSG00000167774, PDAP1, JPX, TRIM6-TRIM34, ARIH1, ZNF440, SIL1, CLEC4GP1, ENSG00000226472, RPL11, SLC25A42, ENSG00000228352, RADIL, SLC26A11, SLC2A6, TLCD3B, SORBS3, F2RL1, ENSG00000267760,
ENSG00000259080, ARRDC3-AS1, CCDC61, CCNO-DT, MIR4256, CDHR1, CDIP1, COMMD10, AC093152.1, FREM2, ENSG00000258101, HARS2, MYL4, DXO, AKT2, COPB2-DT, DUSP6, TRIM39, DYRK3-AS1, EPHA10, FANCE, NEK10, ZNF391, MIR4733, NTRAS,
RPL37A, PURA, TNKS2-DT, TYW2, AC091564.6, CFL1P8, GRN, ENSG00000268163, Z93930.2, RNU12, BOK, CCDC80, CRNKL1, DAB2IP, FOXK1, HSD17B3, NR2F2, TXNRD1, KLK8, LIPT2, PLK1, DOK1, MORC3, SLC22A12, SNRPF-DT,
NGEF, LOC124904917, SNRNP70, MIR99AHG, ENSG00000267559, RN7SKP9, AC119677.1, EIF3K, CD55, F11R, SLC25A35, ENKD1, ENSG00000256742, ZNF740, ENSG00000219159, ENSG00000259088, KLF2, TRPC7, BRD3OS, RAB3A, AC016738.1, MUC20, SNORD36C, KLHDC8A, FCHSD1,
TAB1, FAM219B, ENSG00000226386, ITFG2-AS1, ENSG00000248925, CDC20P1, NDUFAF5, EIF2B5, KCNH1, CYP20A1, AC125603.3, BCAN-AS2, ENSG00000230310, NSMCE3, VOPP1, OSBPL10, FBXW9, CPD, LOC124904048, RBBP6, ITGB1BP1, CRYBB2P1, LINC00570, PDLIM1, KAT6B,
LANCL3, ATP6V0C, AC243829.1, MTCH1, PCGF1, AQP11, EIF4E, RNF217, RPSAP31, LSM5, PTK6, ENSG00000283143, HBP1, BTK, SLC25A11, GSDMA, GPBP1L1, ENSG00000196741, HNRNPUL2-BSCL2, EIF4EBP2, MOV10, CFAP221, ZNF629, HAGLR, MAPK11,
LY6G5C, GOLM2, TDRD7, ZNF511-PRAP1, TMEM231, JAM3, TRIAP1, ABHD10, MRAS, UBA3, ABHD1, TARS1, NUP37, PPP2R2A, ENSG00000259832, COPE, NOS3, GPRC5C, BTN2A2, EEF1A1P25, CHMP4C, NFXL1, UBE2F, FGF14-AS2, SPECC1,
KLF1, AL133396.2, ENSG00000267278, ENSG00000233691, SBNO2, HOXA11-AS, XK, SFN, EXTL3, ITGB3BP, CFAP96, RNFT1-DT, GTF2IP12, XPR1, GRM1, RPF2, ARC, RNASEH1, PLEKHM3, ENSG00000231881, TRAPPC6A, TSR3, CA13, IZUMO1, GAR1-DT,
NELFA, RPL41, ENSG00000273341, SMIM10, GSN, PRR7, SHISA8, KCTD19, HDAC6, LARGE1-AS1, MESP1, KHK, DUBR, MCIDAS, ZNF235, MAP7D3, AC010536.3, ENSG00000260519, SPOCD1, RNF146, GP6, WDR6, AL132711.1, AC125603.4, EPRS1,
SOCS2, RAC2, RPL22L1, LRFN3, ENSG00000250900, LZTR1, NQO1, GZF1, ODF2L, PFKP, NACC2, CACNA1H, RN7SL473P, SPATA33, CHSY1, HDDC3, ELP4, CILK1, RASA4, TRPM7, MIR200CHG, TOR1AIP2, MIR5092, ENSG00000272927, ENSG00000253893,
WNT5A-AS1, ENSG00000233576, AL157813.1, EIF3J-DT, ENSG00000224043, TUT1, ENSG00000271002, MRPL45, ADRA2B, ENSG00000278499, LINC02014, ENSG00000275312, YPEL2, HOXC-AS2, LCIIAR, CRLF1, PAF1, TMEM255B, BCL6B, RPUSD1, LINC02248, RBM25, OCRL, TNFSF14, SLC25A3,
MCMBP, ENSG00000267681, MYCBPAP, PWWP2A, ANXA11, ZC3HAV1L, ACBD5, ENSG00000272104, IRF7, LOC124903750, MIR548AU, SLC2A4, AC016773.1, GADD45GIP1, LOC100507384, BUB1B, SELENOT, APPL1, UBE2Z, DIS3L-AS1, SOX17, TRIM45, GSE1, PHAX, NUDT5,
ALG1L9P, ENSG00000201628, HOXB2, AC116021.1, MLKL, RASA3, NIBAN3, BRAT1, TTC39A-AS1, TMBIM6, ENSG00000248515, SGSH, TSEN54, TMEM126B, METTL21AP1, LOC124904890, HERPUD2-AS1, GEN1, FIGN, PRMT9, RUSC1, DUSP11, RN7SKP114, ENSG00000270761, FAM222A-AS1,
AC005342.1, GLYCTK, C19orf48P, ZNF730, ADAT3, SMPD4BP, TMEM138, PNPLA3, ENSG00000259821, TRMT1, FLG-AS1, AC005013.1, CSTF1, DUSP7, MRNIP, CD58, THEM4, ENSG00000234556, ETAA1, DEPP1, MYOM3, SLC4A11, C4orf33, ENSG00000223669, ENSG00000234535,
ENSG00000251680, NEMF, ARHGEF19, ENSG00000280187, CHCHD7, ABCD1, MLLT10, GSAP, RPL23AP22, BRSK1, SLC20A2, MPI, IDUA, MDH2, B3GNT4, SUCLA2, ENSG00000272969, GOLT1A, STK38L, DNAJC1, ENSG00000252139, MYL11, ENSG00000272734, GATAD1, VEZT,
PLEKHA3, POU4F1, ENSG00000279164, DHX40, RNA5SP448, REXO1, ANKRD23, AC020934.2, MFAP3, RHOC, MIS18BP1, ENSG00000275559, MICAL2, LY6S-AS1, WDR5B, PCBP4, CDC40, NFATC1, PRSS12, SLC9B1, ENSG00000228065, AF241728.1, ENSG00000258568, SP4, LOC122526780,
STXBP2, BRD1, ZNF222, CHPT1, ZZEF1, ZNF234, DYNC2I2, ELMOD3, COX14, GABRE, KLHL5, CHUK, DLD, AC016737.1, ZNF570, SNORD49A, KCNJ2-AS1, AQR, SNAPC4, ENSG00000266364, ENSG00000227468, UGDH, ZMIZ1, AC013394.1, B3GNT8,
ENSG00000237438, NCK2, KDM2B, STAT5B, ENSG00000237276, CEP85L, ENSG00000256557, LINC02259, UFSP2, BIRC3, CCND2, TMEM169, WDR89, NDUFV1, ENSG00000283189, MAP6D1, BORCS5, HBZP1, RTN4, PODXL2, MIR6736, UFM1, ATP6V0E2-AS1, AK4, ABCB6,
UBA7, KLHL32, DCDC2C, MINDY2, FSCN3, MAST1, SLFN11, PCDHGA7, ENSG00000278952, PLXNB3, ZNF703, ENSG00000254924, KIAA0232, TMEM198B, KRT18, ZNF658, KLF2-DT, SPEG, KLK1, AC100793.2, SRRM3, CENPL, PRKX, TMOD3, FAM3A,
E2F7, IL6ST, ANAPC1, MEIOB, SNAPC5, ENSG00000258658, HNRNPUL1, PPP1R26, STK24, SEPTIN7P9, HECTD4, FBRS, LRRC51, FHOD3, ENSG00000225675, HDAC4-AS1, PPP1R37, CAPN1, ASAP2, ENSG00000279393, RABGAP1L-DT, STARD5, PSMD13, LDLR, TADA3,
G0S2, UBXN6, RAB3GAP1, NBPF15, MED21, AC010336.1, DRC9, ENSG00000229281, CHIC2, COMTD1, ZNF449, CRYGEP, ZNF71, FAM86GP, LOC105369147, OSBPL3, MAGI3, AL139384.2, RAD54B, MTMR14, OSCP1, CCP110, CORO7, ENSG00000260281, PEAR1,
RBKS, MIR3689D2, RPL10A, FBRSL1, PPM1D, NARS2, RARS2, LGI2, FBXO15, MORF4L2, PCGF2, ENSG00000223401, PARAIL, ENSG00000213253, SLC15A2, TRAF3IP2-AS1, ZNF493, ENSG00000267779, GSTP1, SEPHS1, EIF4ENIF1, ENSG00000279602, MAN2C1, AL139099.4, LOC101928796,
EPDR1, ACOT1, GYS1, FBXO16, CACNA1A, SEPTIN9-DT, CCDC30, ANKH, HDAC7, ANKFN1, DMXL2, CDH1, SMAD2, TM9SF2, PRSS16, ENSG00000227432, MELTF, CASP6, LAP3, C1orf50, RNF139, ABTB1, D2HGDH, SACS, RN7SL774P,
SOCS1, LIN7C, ANKAR, RHOBTB2, RN7SL346P, CCNL1, DCPS, REL-DT, LOC642361, SPRED3, SYNRG, RECQL4, ZCCHC24, AL356488.2, AC010719.1, NPAT, ARL6IP4, ENSG00000263125, CACUL1, ENSG00000271361, KRABD4, AK2, GDF9, CRBN, UHMK1,
NAA30, ANKS6, CDKN2AIP, DUSP22, RRAGC-DT, SKA2, AIF1L, ENSG00000233806, BIK, PCLAF, COX7B, AC073050.1, UBE2O, ENSG00000270993, SCAANT1, PSMB4, TYW1B, HMGCR, GGA1, MPDU1-AS1, PRELID3A, EPHB1, TEX19, TSKU, ENSG00000004866,
CBX7, RBL2, SMIM2-AS1, ENSG00000115239, ENSG00000224321, ENSG00000176912, RALGAPA1, FAM193B, CFDP1, ENSG00000273106, RTN3, RCBTB2, PSMA1, HTR6, NCAPD3, PDCD7, INMT-MINDY4, TMEM132D-AS1, PCNT, RPL23, CABYR, AC068025.1, PCGF5, NDC1, ENSG00000267530,
ADIPOR1, MMP15, ENSG00000262660, CRADD, HNRNPL, SNORD84, FH, RIBC1, GBX1, SLC25A28, CIRBP-AS1, OR7E47P, FNDC4, LOC105372165, SURF6, OTULIN, SECTM1, AL357054.4, PCYOX1L, LINC02569, AC013652.2, RPS15P2, DNASE2, PNMT, ZNF442,
ANKLE1, DOCK4, SPINT2, AQP4-AS1, ENSG00000272921, NCAPD2, DNAAF11, MIOX, SNX2, ENSG00000267084, KDM5C, HYAL3, USH1G, TAOK2, MIR4754, DPH3, CEROX1, SPOUT1, PADI4, ITFG2, C6orf136, ENSG00000257681, PIGT, FAS, MGAT2,
LRATD2, ANKRD17-DT, RBM15, SAC3D1, ARHGEF12, RAB3D, PXN, GIT1, KLHL11, AC009126.1, MIR187, PCM1, NME8, EIPR1, CNOT8, ZBED4, CUTA, FKBP1B, CFAP300, EHMT1, KLC4, PIWIL1, STAU2, MRPL44, CAPNS1,
UCP1, MRPL34, BRD8, C11orf24, CTDP1-DT, TRAPPC14, NAA25, NKX2-1, ENSG00000250645, RNVU1-2A, MMP16, ENSG00000267699, CRAT, TMX1, ZNF346, PIK3CD, PPP4R1, ENSG00000269471, NKX3-1, MORN4, CRACDL, PATZ1, KCNN3, CTIF, MRPS23,
ETFBKMT, PTPRB, BRAF, PSMB8-AS1, AUP1, DCP1A, ENSG00000255835, ENSG00000261226, AFG3L2, PPL, SLC6A2, OLFM1, WDR91, LRRC59, PTPMT1, JTB, RNU6-1130P, ENSG00000243302, ZWILCH, BEX5, STX8, HDLBP, TSPAN15, NEGR1, UCP3,
GATD1, TMEM238, MCUB, AC145285.3, FGF12, LYZ, PROX1-AS1, ERP44, CDC42EP1, TTC16, ENSG00000248817, MKRN1, GEMIN6, CCDC33-AS1, HUWE1, KCNC4-DT, AC104564.3, PDE9A, Y_RNA, JOSD2, ZDHHC21, AC011815.2, MDM4, MIR5707, SYT16,
ENSG00000259784, FNBP4, KILH, PARS2, RMC1, VPS37D, KDELR3, MIR130AHG, KLF13, IGLV11-55, LSS, SSH2, LINC01399, NECTIN3, DSTYK, TLX1NB, AKR1D1, FAM86DP, AC093484.2, GAS1, RNF19B, DHDH, GNRH2, KIF1A, NCALD,
SIPA1L1, PLEKHA8, GCAWKR, NCS1, CMTM4, DDX25, FRS3, ASXL2, AC134043.2, LINC02345, ZNF233, LINC02432, ENSG00000255864, TENT5C-DT, MRPL51, GATA5, XIAPP3, C1QTNF4, NCF4, GLI1, ENSG00000260213, LOC105371062, MTFP1, EHHADH, ATF3,
ASAH2B, SLC43A1, CHRAC1, AC245052.1, FYB1, ENSG00000242686, NRIP1, AC022916.1, SLC4A3, MAFA, LRRC37B, SFMBT2, RILPL1, AL355483.3, CHPF2, LDHA, Z92544.2, MTMR4, TADA1, H3C12, CDKN3, ZNF358, SNURF, SERF2, ZNF232-AS1,
ALDH8A1, KDM4A, AL031280.1, C9orf72, ARHGAP44-AS1, AL132712.1, KMT2D, ZDHHC8BP, ENSG00000275069, ZNF587, FSCN1, ALKBH7, SHMT1, RNF32, FBXO9, ABCG1, NFE2L1, C5orf22, AL161421.1, CRYBG3, GFM1, ENSG00000274884, KIF26B-AS1, ENSG00000260101, INPP5D,
RANBP3, PPP2R5CP, ANKRD11-AS2, ASPM, LINC01574, LAMP1, PSMA2, ZBP1, RABL3, ENSG00000277907, EMC3, SLC2A1, AC018653.1, ZSCAN26, IRF9, PRELID1, CNOT6, ACTR6, ENSG00000253917, SURF1, DIP2A, ENSG00000223546, INTS13, KCTD18, IL17RB,
ENSG00000176998, EMC9, TRIM13, ZZZ3, AC097532.2, ENSG00000225513, C1orf210, GPHRA, NHSL2, AC074212.1, ARHGAP31, PCNX3, PI4K2B, RABL2A, RPL5, SUGT1P4-STRA6LP, SMIM29-AS1, TTC39A, PRCD, NOL4L, KIF17, ABHD17B, BBS10, MIR378J, AKR1B1,
ENSG00000279407, ENSG00000228506, PPP1R11, NUTM2A-AS1, FUBP1, BLTP3B-DT, FAM86EP, ENSG00000235062, RNF2, CHURC1-FNTB, RNASEL, TBC1D12, FHIT, ENSG00000259171, KIF20B, MRPL32, AP000547.3, SELENOP, SLC67A2, SLC19A1, CNPPD1, STK31, MAGOHB, SPATC1L, MRPL1,
MPPE1P2, HEXA-AS1, ADISSP, IMPDH1, PTGES3L-AARSD1, SNORA50C, ARHGAP29-AS1, TARBP2, SLC67A1, TUBB1, ENSG00000265818, LOC105371083, TRPC3, ENSG00000260173, MAOA, APEX1, LZTS1, ENSG00000182912, SOD2, ATP6V1G1, RFNG, GUSB, ENSG00000249406, LIFR-AS1, ENSG00000270533,
SDSL, MAPT, ULBP3, DLGAP3, SLC22A6, CYSTM1, NFATC4, PIM3, ENSG00000279048, TFR2, HEATR3, PTGDR2, NCAM2, ENSG00000283233, BAX, APCDD1L, ANKRD54, IL10RA, GPR132, PAGE4P1, ZNF582-DT, SYN3, ZNF141, C3orf18, AL451085.1,
BPNT1, HNF4A-AS1, IRF2, FGF13, ZNF519, ABCC5, ZNF263, TRMT61A, PRKG1-AS1, AC008825.1, WDR90, STX5, CCDC157, TRPS1, ZNF283, FXR1, FTO, ENSG00000240919, MYLIP, DHRS7B, SLC27A4, ENSG00000229559, TOR1B, PMM1, GPR19,
RAB3C, ENSG00000273796, ITIH1, TOMM20, CDC26, AC092295.1, ANKRD18B, HSP90AA1, ENSG00000239435, ENSG00000261761, AC015802.1, BRD9, LINC01448, FBXL13, SIX5, HSPA5, TMEM183A, CLNS1A, TAPT1, RN7SL804P, ENSG00000144455, LMAN1, ENSG00000234142, NMB, PIF1,
TMED1, ENSG00000260498, ENSG00000282864, MRM2, MEA1, MEGF8, PUM2, ZNF248, ENSG00000233547, HSPA9, YAE1-DT, AP3D1, TVP23C-CDRT4, PRTG, CTRL, FRY, ENSG00000198211, PDIA6, BAHCC1, HMGN5, AC022613.2, ST6GALNAC2, RRS1-DT, AC138466.1, ALKBH2,
ELP5, ENSG00000275550, CYB561D1, TFIP11, CD99P1, NUDT6, SLC12A9-AS1, MIR6781, APLP1, SDC1, ABHD3, ZNF182, LRRC52, USP14, IL40, RPL21, SELENOO, NSUN3, PRNP, ENSG00000271888, FHL2, NR4A2, METAP2, WDR44, RBM43,
ENSG00000269038, CLEC4OP, CIPC, MIR4323, FAAP24, HERPUD1, ARSA, MAP4K3-DT, EP400, FKBP4, AC115618.2, PYROXD2, ZNF619, KPNA4, ARL8B, CKAP5, CFL1, DAPK3, ENSG00000265313, KCNS3, ENSG00000226683, TIGD2, WWC2-AS2, NUP58, USP38-DT,
STAG3, ENSG00000238290, CNTN5, IRAG1-AS1, ANKRD20A18P, MELK, ZNF326, PTPN13, TCF25, PKMYT1, NQO1-DT, LIG4, TRMT61B, SNORD88C, DDX49, LINC01159, MGC16275, MLH1, TMEM250, MIR1913, DGCR2, NTPCR, ZNF829, KLHL17, GIHCG,
BAHD1, AC064836.3, MED16, DNAJC22, SLC38A1, RN7SL337P, GTF2A1L, ENSG00000280417, ENSG00000248807, DDX54, PPP1R3B, ATAD3C, MIR1302-8, CLCN3, SRRM5, ENSG00000281741, CYB5R3, MIR4655, ZNF384, SPCS2P1, CALM1, MIR760, MIR4470, RASEF, RGMA,
ZNF671, AC080038.2, RNU5E-6P, POP4, RAB3IL1, EPS15-AS1, FBXL2, ZMYND15, SOCS5, APIP, DNAJC7, RTL5, LRSAM1, TRAPPC1, PIERCE2, GAPVD1, LINC02583, ANGPTL8, AC104123.1, ZNF32, ENSG00000228974, UGDH-AS1, ENSG00000245281, ZFP91P1, SFTPB,
YBX1P4, LGR5, CEP162, WDR77, DDX18, NR1D2, PAN2, EFCAB11, CMIP, MTIF2, WASF3, SNHG18, CDK6, FRAS1, CORO2B, ENSG00000278077, ENSG00000271849, CUL4A, AL109811.4, IGLV5-37, TOPORS, TMEM242, MTMR9LP, CIB1, PKD2L2,
BAG4, RNA5SP492, PLPP3, ENSG00000225407, CAPN12, PPARGC1A, LMNTD2, OCEL1, RN7SL566P, AP000821.1, ABHD4, LINC01215, ZNF799, TEX22, SLC29A4, SEC61B, PAH, LINC00680, LINC00898, PRR4, PAPOLA, ENSG00000269307, ATP5ME, AC006115.1, FIRRM,
B3GALT1-AS1, ESPNL, VMP1, LMTK2, LSM8, LINC01503, ERBB2, DGCR8, TCTN3, ENSG00000267385, LOC646828, AC127496.5, CD99L2, PRRT4, PPIB, PPP3CC, RICTOR, AL160411.1, RNA5SP18, ZNF502, AC092675.2, LY6K, ENSG00000260526, AC005837.4, SACK1B,
ENSG00000257883, ENSG00000273189, ENSG00000255439, NAGA, ARHGEF17, ENSG00000259461, ENSG00000215447, ZNF253, OAZ2, DLX5, PSMB9, CTSZ, CDCA7L, CPAP, ATP2A3, SH3D19, AP3S1, SLC2A8, RTN4RL1, GLMN, NR1D1, GATA6, ARRDC1, TBC1D1, BRD4,
LINC02875, KIF11, ST3GAL5, FBXL15, CDK2, REXO4, PPARGC1B, STXBP3, VPS51, TRIP6, NKILA, ENSG00000258284, JUN, ARMCX5, TMX2, H2BC13, TDRKH, MRPS18C, PTPN7, SDHAP2, ACBD4, SLC4A7, AC120114.2, ASRGL1, ADAMTSL5,
ZNF708, ENSG00000246323, AKR7A2, RNA5SP82, TTC28-AS1, ZNF66, FTCD, ENSG00000277041, RSPH1, ENSG00000236476, RBM48, AC009133.3, MIR5684, LARGE1, RN7SL525P, ZBTB8A, ADAM19, SCRN3, GFPT1, TNS2-AS1, BACE2, ENSG00000253669, KIFAP3, CCAR1, MIR4713HG,
SEL1L2, SYNJ2BP-COX16, ZNF414, STAMBP, ENSG00000278667, AANAT, GOLGA2, GUCY1B2, XRCC4, HM13, POLL, Z99943.1, NDFIP2, ENSG00000253395, ATP7A, SYT9-AS1, ATP5F1E, CIAPIN1, ENSG00000279069, HDAC9, SCARNA21B, ENSG00000259595, ENSG00000272693, SF3A3, DAG1,
C1orf220, AC092720.1, UPF1, ENSG00000213050, SCRIB, SNX29, MYO9B, FBXL20, WDR3, TGFBR1, RNU6-1152P, EXT1, ZNF224, ING1, DPM2, DCAF12, ENSG00000279774, MAHAC, ADSS2, ABCC13, OSER1, CALCOCO2, SNORD54, ITGAE, ENSG00000230910,
KCNK1, SYF2, R3HDM2-DT, MSMP, OSCAR, ZNF112, ENSG00000248161, PRDX4, UBE2L5, SUCLG2, MIR4253, ARPC5L, CCDC169-SOHLH2, EPS15, MIR584, NOAZFP, STARD3NL, ENSG00000177770, EFNA4, ENSG00000182057, ZSWIM1, NME5, C3orf70, PRXL2B, TCP11L1,
ZNF281, TMIGD2, AP003396.3, PANK1, ARIH2OS, PKDCC, SPG11, H1-10, DLL1, NEURL1B, ENSG00000282527, CD151, EIF2S3B, IKZF1, HM13-AS1, CREB5, MED17, CTSS, KCNT1, GPN1, ARNT2-DT, PTGES, MAFK, TACC1, FBXL16,
RSPRY1, ZBTB49, ENSG00000269800, TAF3, OGFRL1, RDH14, ENSG00000185168, AP000911.1, YPEL4, ENSG00000203497, NT5C3A, DMBX1, ZNF23, XPO5, RPS24, ENSG00000225422, URGCP, UBE2D4, ID2, TEC, AC008443.3, AEBP1, TMEM102, ENSG00000204055, SLC25A46,
GK, DDB1, EFR3A, ASPDH, H4C4, CAP1, CDC50B, FAM47E, MMEL1, CDC20, FYN, SMIM10L2B, BZW1-AS1, HMGN1, ZNF724, TIPIN, TMEM267, STOML1, CNOT11, ADK, MIR1228, PAPPA, BMP6, RAB3B, WDR38,
AL391069.3, AGPAT2, AL645924.1, SIRT5, ALG10, MDGA2, RPS21, ANKRD2, PCIF1, SLC22A15, LRRC49, PPP2R1B, MAPK15, ZNF616, AC092944.1, AC006511.4, ENSG00000175170, NKPD1, BLNK, EXOSC10, MKI67, FMR1, BCRP3, PES1, TOM1L2,
MIR2052HG, GSR, IL11, YBEY, ENSG00000257723, NUDT12, DOCK1, FLNC-AS1, CFAP20DC, RUFY2, TRIM32, RNU6-523P, RNA5SP21, ZNF219, AFG3L1P, MGMT, PLA2G7, CACFD1, AC009522.1, ABCA2, MIEF1, ENSG00000227002, AC010538.1, HIST1H3C, LOC124904153,
ENSG00000229167, ENSG00000260669, UPF2, TRIM31, GLB1L3, DLGAP4, MLYCD, NMU, IRF1, GFAP, AP000781.1, EFCAB7, PTPN23-DT, POTEF, NQO2-AS1, ART3, LINC00857, PORCN, ENSG00000224467, CCND1, FAM184A, FBN3, LINC01436, FKBP2, TMEM45A,
SLC2A3, TMEM50A, PHACTR4, PTPN9, TFF3, CD24, KEL, APLN, ABCC10, IGFBP4, PAQR9-AS1, GRAMD2A, EMC1-AS1, ZNF521, RANBP10, BTBD8, ECI2-DT, AC034102.3, CCDC117, AC010761.2, TMEM107, MRS2, SLC25A40, ZNF772, ENSG00000186448,
NTRK1, PCNP, STIP1, RCAN3, LOC124903852, ZWINT, EBLN3P, ATOX1, SERINC5, KIAA1755, SALL2, ENSG00000223745, ADAMTS9-AS1, ENSG00000227803, ENSG00000132204, MIR193BHG, ZNF680, GPC2, EBF1, HADHA, P2RX5-TAX1BP3, TLE1-DT, ZNF778, ENSG00000272679, ZBTB6,
FHDC1, ENSG00000274798, LINC00869, ENSG00000261431, AL442128.2, RAP2C-AS1, CCDC87, GCSHP5, CFAP74, SYN2, LAYN, LGI4, ZNF41, EFCAB13, DNALI1, RPL30, XPNPEP3, ENSG00000279283, CFAP210, ZNF16, ENSG00000279259, DNAJC16, ENSG00000259826, DNAJC24, AL445645.1,
AC103691.2, MIR3913-1, ENSG00000239881, GTF2A1-AS1, AC019349.1, MSMO1, RGL2, LATS1, NFYA, ZNF517, CENPH, PLEKHG4, ZNF184, LHFPL6, FBXL14, HS6ST3, TOLLIP-DT, PITX1, KRR1, ENSG00000233720, ZNF217, SCLT1, LINC02693, PDE4D, USP31,
PAX9, ENSG00000277830, CHP1, GAD1, GMFG, NFYB, CARS1, PIP4K2B, FAM89B, LUC7L2, MIMS2, PRKD2, CCDC74A, DCAF13, LRRC25, GPHRB, TXLNG, CHD6, AMMECR1, ARL6IP1, TOX-DT, ENSG00000227540, AL354811.1, ENSG00000259132, FOSB,
HABP4, EML5, BMAL2, GRIFIN, SPTLC1, ENSG00000258186, RABGGTA, BAG5, PLEKHB2, ENSG00000229931, ENSG00000260081, MRPL53, IFT52, ARHGAP5, NOL9, PAIP2B, CRTC3-AS1, CAB39, ENSG00000269179, SMIM26, NEDD1, COL27A1, ISG15, COMMD3-BMI1, AC091045.1,
ENSG00000255326, PICALM, VDR, GAS1RR, MIR3663, ZNF689, WBP11, CAD, RIT1, BROX, TTC21A, LINC01686, AC007834.1, TSC22D4, RNA5SP45, YIF1A, LINC02202, AL691403.2, RUSF1-DT, LOC101928965, IL6, NRSN2-AS1, MYRIP, REXO2, ADGRD2,
UBE2Q2, ENSG00000258982, PROC, AL513211.1, IFNGR1, HPD, OSTCP2, NEURL2, TNRC6B, MYOM2, PEX10, AC023790.2, MIR6860, DHRS13, MAPK6-DT, DKKL1, H2AZ1, UBL4A, STT3A, LOC124902280, CCDC106, LOC93429, BLM, LL0XNC01-250H12.3, LINC01260,
MSL2, RANBP2, LINC02739, AP000692.2, NPAS3, ENSG00000268361, ENSG00000279691, SLC26A6, MAP3K10, HAPLN1, ENSG00000260469, CD2BP2, LOC730098, ASPH, ENSG00000231086, ENSG00000267059, CACHD1, AKIRIN2, LOC100129344, IRX3, FXYD4, CEP83-DT, ENSG00000259319, MXD4, UQCR10,
SBF2, ASPHD2, FAM43B, LOC105372435, DDX55, MRPL33, HECTD3, MAN2A2, ENSG00000126861, ANP32A, INTS4, LINC00339, ENSG00000273179, GRHL1, AL162171.1, ZIC2, ENSG00000174840, RPL17P22, RNVU1-18, RPL24, USF3, ABITRAM, LOC100133102, ELOVL7, GRAMD1B,
AC006947.1, FLJ30679, LZTS3, WDR25, SLC2A13, ECI2, TUBAP14, ACAD9, NDFIP1, ENSG00000258777, CYP4V2, CTBP1-DT, MINDY4, CCNB2, TMC5-AS1, TBC1D9B, PTGFRN, API5, EAPP, MARVELD1, ENSG00000255921, DVL3, WDR41, SLC44A2, PPA1,
ENSG00000248334, ENSG00000254762, CINP, THRAP3, ENSG00000111780, TIMM10B, XPO1, F2R, MED7, MYL10, BOD1L1, STRBP, HEXB, RN7SL181P, CCDC88B, LOC100419806, COX6A1, FAM135A, AP3M1, ENSG00000231743, SGTB, ARHGEF25, DNAJC2, ALS2CL, ZNF20,
SCNN1A, EIF2S3, FARP2, TRAPPC9, GXYLT2, ENSG00000213201, UPP2, AC107375.1, LINC02193, TMEM94, KIAA0586, STC1, ZNF767P, ENSG00000226803, ENSG00000253633, RAD51D, MAP2K3, ENSG00000283635, INO80B, MARK3, ADAMTS17, PTTG1, CD59, TMEM120A, MRPL52,
ZMPSTE24, ZSCAN5DP, ENSG00000227416, STAT4-AS1, B4GALT5, LOC124901355, CCN6, AL121761.1, ARPC1A, ENSG00000268230, AC073957.2, RPL36P20, FOXJ3, PARP4, LOC124900183, CFAP276, ZNF789, PLIN2, SCAF1, CAMTA2, ENSG00000229213, ODAD3, ADAMTSL4, CYP4A11, ENSG00000263063,
DNAL4, ESAM-AS1, SNORA78, SRPRA, ACADVL, SLC1A4, LINC00881, ENSG00000258674, RNF14, DPYSL5, ZDHHC24, TCF15, NARF, MIP, CASKIN1, BEND6, CNIH1, AC116036.2, PKD1L2, EMB, LINC01409, LEF1, MTFR2, ENSG00000229237, THTPA,
ME2, YKT6, CSTBP1, ENSG00000266865, TEX38, PRR12, CABP1, PABIR1, SMIM19, TMEM126A, PRPF38B, RNU2-17P, PAM16, STRIP1, PLPP5, KANK3, SPACA3, AL445647.1, ENSG00000259700, ENSG00000224476, PARP3, RBM4, RAD50, PRMT5-DT, S100PBP,
AC093512.1, ENSG00000272645, PHF14, SMARCA2, ZNF230, ENSG00000259164, ENSG00000273129, CAV2-DT, CNGA3, NOLC1, AC010504.1, EGFLAM, LRRC28, AL139424.1, EDN1, ROMO1, OVOL1-AS1, CHI3L1, RRP1B, AC004771.4, HDAC2, ENSG00000270344, DPCD, RPUSD2, ZNF514,
HYCC1, ACOT2, GAB2, SLC17A8, MIR1289-1, ARRDC1-AS1, KCNK4, CENPP, ENSG00000256825, TMEM243, ENSG00000227438, ZNF56P, TAGLN, MYCBP2, ENSG00000280225, ENSG00000253320, EXTL1, ACTR2, LINC00652, EIF2AK3-DT, AL157400.5, LINC01730, INPP5A, MBL1P, ENSG00000265179,
MEX3D, AC022098.4, SLC16A9, ENSG00000255518, SELENOOLP, STT3A-AS1, ADCY9, AC090970.2, AC015912.3, AC104472.1, RPAIN, FIGNL1, PPHLN1, PLEKHA1, LGR4, WDR72, LTBP2, ACP7, ZNF396, C1orf35, RAB17, POLR2F-AS1, FUNDC1, AP001412.1, AC023509.3,
LINC01271, MIS18A, ENSG00000220804, KIFC1, TSPYL5, SOX8, DNPEP, CGGBP1, ARL10, MPC2, SLC16A6, CCDC88C-DT, AC009163.7, MNS1, OTOAP1, RIPK1, SRRD, ENSG00000232912, PRRT1, HUS1, POFUT1, TTBK1, GALK2, HINFP, LPIN3,
PRKCH, SETD4, CARF, UBE2E2, ABCB7, GINS1, USP42, LINC01376, ACAD10, ABHD6, MIR4259, SETD5, CD320, BEND3, RAB33B-AS1, UBE2M, ENSG00000264714, ENSG00000261423, SLC22A5, CBL, IGHE, SLC35E1, TOB2, TAF1D, SMG7-AS1,
KLK11, SLC8A3, ACAT2, SLC17A7, FAM32A, ENSG00000261067, LINC01780, SATB2, REEP5, ATXN1, AC008686.1, TRIM25, BCL2L12, ARHGEF38, DSCR4, DLL4, SRSF5, ENSG00000231802, SMPDL3A, IFT54, XPO6, AC091564.2, CCNB1IP1, ENSG00000247381, COL4A5,
MALSU1, AGBL5, SMIM13, RNU6-2, ELAPOR1, GRIK4, ABHD17A, OPLAH, RPS15A, ENSG00000238123, USP41P, RAET1K, IL1R1, AC108002.1, TFB2M, RNMT, DCUN1D4, PLXNA2, ERBB4, ETV3, KIAA1210, TMEM248, MAPRE1, ENSG00000279742, ENSG00000256632,
SNORD118, ARID1B, FNIP2, HES2, ENSG00000245662, RNF182, LOC100289230, DDX56, FGF11, ARMC3, AL592071.1, ENSG00000245322, MRPL55, PSMG3-AS1, CMBL, HSPG2, SYCN, ZNF621, DUSP13B, ZNF215, ENSG00000267477, PARP9, PYGO1, ENSG00000255292, NMRK2,
ENSG00000260537, SUZ12, HINT3, CACNB3, LOC101927609, ENSG00000266036, PHC1, MEOX1, RFPL4A, NEDD8-MDP1, GJA3, MAFF, PTPN21, HSPB6, LINC03057, DDC, ZCCHC4, CTNNA2, OLIG2, CDKN2C, ZNF876P, FBXW2, CIMIP5, ZMYM3, TENT4A,
PDCD6IPP2, MACROD1, RFPL4B, POP5, DNAJC12, LOC102723324, SENP1, HAP1, IGLV2-33, MSN, PTPRS, SVOP, USP24, CCZ1B, USO1, ENSG00000224616, PROCR, MRPS30-DT, ENSG00000255441, ADGRA2, ENO1, ENSG00000235910, SNORD93, PABPC1L, AL023806.1,
LTV1, DERL2, ISYNA1, ZNF33B, SET, ENSG00000283563, MGAT5, MCM9, CACNB2, ZNF827, ELOA-AS1, PHKA1, NANS, HLCS-AS1, IRGM, CDV3, GET4, SRI, CDKL1, LOC105376060, RPL5P23, AL031709.1, AC026471.4, RAPGEF6

Factor: NELFE (negative elongation factor complex member E)
